GO term: L-iditol 2-dehydrogenase (NAD+) activity
Species: Macaca mulatta
Database: Gene Ontology annotations
Description: Catalysis of the reaction: L-iditol + NAD+ = L-sorbose + NADH + H+. Acts on a number of sugar alcohols, including (but not limited to) L-iditol, D-glucitol, D-xylitol, and D-galactitol.
Identifier: GO:0003939
Parent terms: is a alcohol dehydrogenase (NAD+) activity
Aspect: molecular function
Evidence codes: IBA biological aspect of ancestor; IEA electronic annotation

Genes annotated directly (1):
- SORD (sorbitol dehydrogenase): enables, IBA; IEA
